Fibrocystic lung disease
Homo sapiens, Human Phenotype Ontology gene annotations

Identifier: HP:0006552
Parent terms: is a Multiple pulmonary cysts

Genes with this phenotype in their diseases (1):
- SREBF1 (sterol regulatory element binding transcription factor 1): hereditary mucoepithelial dysplasia (OMIM:158310)
